Organism: Drosophila melanogaster
Source: Alliance of Genome Resources curated wild-type expression

Genes expressed here (2):
- ple (pale): (third instar larval stage, in situ reporter) PMID:27936023
- SerT (Serotonin transporter): (third instar larval stage, RNA in situ) PMID:21314480; (third instar larval stage, immunohistochemistry) PMID:21314480

Structure: larval serotonergic T1 neuron
Larval serotonergic thoracic neuron whose cell body is located close to the ventral midline in the first thoracic segment.
Identifier: FBbt:00110969
Parent terms: is a larval serotonergic thoracic neuron; is a serotonergic T1 neuron
